listeriosis
Mus musculus, Rat Genome Database disease ontology annotations

A primary bacterial infectious disease that results in infection, has material basis in Listeria monocytogenes, which is transmitted by ingestion of contaminated food or raw milk or transmitted by congenital method. Ingestion of Listeria by pregnant women has symptom nausea, has symptom vomiting, has symptom diarrhea, has symptom fever, has symptom malaise, has symptom back pain, and has symptom headache. Maternal infection with Listeria can result in chorioamnionitis, premature labor, spontaneous abortion, or stillbirth.

Identifier: DOID:11573
Synonyms: infection by listeria monocytogenes; Listeria Infection; Listeria Infections; Listerioses
Parent terms: is a primary bacterial infectious disease; is a Gram-Positive Bacterial Infections
Evidence codes: EXP inferred from experiment; IEP expression pattern; IMP mutant phenotype; ISO sequence orthology

Genes annotated directly (18):
- Il17d (interleukin 17D): severity, IMP PMID:31244826
- Il1rn (interleukin 1 receptor antagonist): susceptibility, ISO PMID:8855299
- Cebpb (CCAAT/enhancer binding protein beta): severity, IMP PMID:17911624
- Il23a (interleukin 23, alpha subunit p19): IMP PMID:19923464; IMP PMID:22966045
- Mir146 (microRNA 146): IMP PMID:29728425 | ameliorates, IMP PMID:29587465
- Tnf (tumor necrosis factor): ISO from CTD PMID:16751399
- Tnfsf8 (tumor necrosis factor (ligand) superfamily, member 8): ISO from CTD PMID:16177108
- Mir21a (microRNA 21a): exacerbates, IMP PMID:28589100
- Mt2 (metallothionein 2): EXP from CTD PMID:19576872
- Btk (Bruton agammaglobulinemia tyrosine kinase): ameliorates, IMP PMID:23544144
- Ripk3 (receptor-interacting serine-threonine kinase 3): exacerbates, IMP PMID:30975711
- Pik3cd (phosphatidylinositol-4,5-bisphosphate 3-kinase catalytic subunit delta): IMP PMID:26311905
- Il15 (interleukin 15): ISO PMID:9826341
- Cd8a (CD8 subunit alpha): disease progression, IEP PMID:20348006 | exacerbates, IMP PMID:2120126
- Mt1 (metallothionein 1): EXP from CTD PMID:19576872
- Il33 (interleukin 33): treatment, IEP PMID:25577440
- Cyld (CYLD lysine 63 deubiquitinase): ISO from CTD PMID:23825949
- Sting1 (stimulator of interferon response cGAMP interactor 1): IMP PMID:21098106; IMP PMID:23378430
